Compound: PD063421
Species: Homo sapiens
Database: Probes & Drugs

Targets (5):
- DRD3 (dopamine receptor D3): biochemical pActivity 9.32; cellular pActivity 8.73
- ALDH1A1 (aldehyde dehydrogenase 1 family member A1): biochemical pActivity 4.4
- HTR1A (5-hydroxytryptamine receptor 1A): biochemical pActivity 8.29
- SIGMAR1 (sigma receptor chaperone 1): biochemical pActivity 8.49
- DRD2 (dopamine receptor D2): biochemical pActivity 6.58; cellular pActivity 7.38
